Pain, Postoperative
Homo sapiens, Enrichr library DisGeNET

Set type: genes associated with a disease
Resource: https://www.disgenet.org

Genes (27):
SLC6A4 POMC COX8A FAAH GCH1 ABCB1 UGT2B7 MAOB COX5A TNF CYP3A4 LIF CRHR1 HPS1 MAOA AP3B1 SCN11A COMT TNFRSF1A TNFRSF1B CYP2D6 TAOK3 TRPV1 CPOX SCN9A
OPRM1 PTGS2
